# Cerebral Amyloid Angiopathy, Hereditary

Organism: Homo sapiens
Source: DisGeNET, all sources
Class: Disease or Syndrome

Score 0.3 or more (1):
- CST3 (cystatin C)

Score 0.1 to 0.3 (1):
- ITM2B (integral membrane protein 2B)

Score below 0.1, mostly text-mined (17):
- APP (amyloid beta precursor protein)
- APOE (apolipoprotein E)
- CTSD (cathepsin D)
- ACTB (actin beta)
- CD68 (CD68 molecule)
- FAP (fibroblast activation protein alpha)
- FN1 (fibronectin 1)
- GFAP (glial fibrillary acidic protein)
- HSPG2 (heparan sulfate proteoglycan 2)
- ITGAX (integrin subunit alpha X)
- SMAD2 (SMAD family member 2)
- PTPRC (protein tyrosine phosphatase receptor type C)
- SDC2 (syndecan 2)
- SPP1 (secreted phosphoprotein 1)
- SYP (synaptophysin)
- TSHZ1 (teashirt zinc finger homeobox 1)
- HSPB8 (heat shock protein family B (small) member 8)

UMLS: C1510489
